# NONMMUG028971

Organism: Mus musculus
Source: miEAA, NPInter mature

microRNAs (4):
mmu-miR-138-5p, mmu-miR-143-3p, mmu-miR-296-5p, mmu-miR-3473a
